Hypogonadism
Homo sapiens, Harmonizome dataset DISEASES Curated Gene-Disease Association Evidence Scores 2025

A gonadal disease that is characterized by diminished functional activity of the gonads. (Human Disease Ontology, DOID_1924)

Set type: disease
Association: gene-disease associations by integrating evidence from manual literature curation
Measurement: association by literature curation

Genes (24):
CCDC141 AXL SEMA7A WDR11 NSMF IL17RD SPRY4 SOX10 PROKR2 ANOS1 SMCHD1 SEMA3A FGFR1 GNRH1 FLRT3 HS6ST1 PROK2 NDNF FEZF1 FGF17 TCF12 FGF8 CHD7 DUSP6
